Organism: Homo sapiens
Source: miEAA, miRPathDB GO Molecular function mature

microRNAs (8):
- hsa-miR-448
- hsa-miR-200c-5p
- hsa-miR-34a-5p
- hsa-miR-31-3p
- hsa-miR-550a-3p
- hsa-miR-23a-3p
- hsa-miR-3680-3p
- hsa-miR-548l

microRNA set: scaffold protein binding
